Organism: Sus scrofa
Source: Gene Ontology annotations
Aspect: cellular component
Evidence codes: IEA electronic annotation

Genes annotated directly (1):
- CEBPA (CCAAT enhancer binding protein alpha): part of, IEA

GO term: C/EBP complex
A dimeric, sequence specific DNA-binding transcription factor complex regulating the expression of genes involved in immune and inflammatory responses. Exists at least as alpha and beta homodimeric forms. Binds to regulatory regions of several acute-phase and cytokines genes and probably plays a role in the regulation of acute-phase reaction, inflammation and hemopoiesis. The consensus recognition site is 5'-T[TG]NNGNAA[TG]-3'. Transcription factor activity is inhibited by binding of CHOP forming heterodimers with alternative transcription factor activities.
Identifier: GO:1990647
Synonyms: C/EBP homodimer complex; C/EBP transcription factor complex
Parent terms: is a RNA polymerase II transcription regulator complex
